Organism: Mus musculus
Source: Gene Ontology annotations
Aspect: biological process
Evidence codes: IDA direct assay; IMP mutant phenotype

Genes annotated directly (1):
- Neto1 (neuropilin (NRP) and tolloid (TLL)-like 1): involved in, IDA (occurs in Schaffer collateral - CA1 synapse) PMID:28680963; IMP (occurs in Schaffer collateral - CA1 synapse) PMID:28680963

GO term: anterograde axonal transport of neurotransmitter receptor complex
The directed movement of a neurotransmitter receptor complex along microtubules from the cell body toward the cell periphery in nerve cell axons.
Identifier: GO:0140231
Parent terms: is a receptor localization to synapse; is a neurotransmitter receptor transport; is a anterograde axonal protein transport
